Organism: Macaca mulatta
Source: Gene Ontology annotations
Aspect: biological process
Evidence codes: IBA biological aspect of ancestor; IEA electronic annotation

Genes annotated directly (1):
- C2CD5 (C2 calcium dependent domain containing 5): involved in, IBA

Genes annotated directly: involved in, IEA (6):
- CLIP3 (CAP-Gly domain containing linker protein 3)
- NR4A3 (nuclear receptor subfamily 4 group A member 3)
- C3 (complement C3)
- PTPRM (protein tyrosine phosphatase receptor type M)
- ZDHHC7 (zinc finger DHHC-type palmitoyltransferase 7)
- BRAF (B-Raf proto-oncogene, serine/threonine kinase)

Further genes annotated to more specific terms (24):
- PTH (parathyroid hormone)
- RHOQ (ras homolog family member Q)
- INSR (insulin receptor)
- IGF1 (insulin like growth factor 1)
- IRS2 (insulin receptor substrate 2)
- OPN3 (opsin 3)
- OCLN (occludin)
- POU4F2 (POU class 4 homeobox 2)
- CAPN10 (calpain 10)
- AKT1 (AKT serine/threonine kinase 1)
- FGF21 (fibroblast growth factor 21)
- ADIPOQ (adiponectin, C1Q and collagen domain containing)
- APPL1 (adaptor protein, phosphotyrosine interacting with PH domain and leucine zipper 1)
- FGF19 (fibroblast growth factor 19)
- CLTCL1 (clathrin heavy chain like 1)
- INS (insulin)
- ITLN1 (intelectin 1)
- NFE2L2 (NFE2 like bZIP transcription factor 2)
- OSBPL8 (oxysterol binding protein like 8)
- AKT2 (AKT serine/threonine kinase 2)
- PRKCI (protein kinase C iota)
- PTPN11 (protein tyrosine phosphatase non-receptor type 11)
- C1QTNF12 (C1q and TNF related 12)
- IRS1 (insulin receptor substrate 1)

GO term: positive regulation of D-glucose transmembrane transport
Any process that increases the frequency, rate or extent of glucose transport across a membrane. Glucose transport is the directed movement of the hexose monosaccharide glucose into, out of or within a cell, or between cells, by means of some agent such as a transporter or pore.
Identifier: GO:0010828
Synonyms: positive regulation of glucose transmembrane transport
Parent terms: is a regulation of D-glucose transmembrane transport; is a positive regulation of transmembrane transport
Regulates: positively regulates D-glucose transmembrane transport
Child terms with annotated genes: positive regulation of D-glucose import across plasma membrane (24)
